Organism: Homo sapiens
Source: Enrichr library Rummagene transcription factors
Set type: gene sets mined from supplementary tables of open-access papers
Resource: https://rummagene.com/

Genes (24):
- CARM1 (coactivator associated arginine methyltransferase 1)
- CBX4 (chromobox 4)
- CDYL (chromodomain Y like)
- CHAF1B (chromatin assembly factor 1 subunit B)
- ERF (ETS2 repressor factor)
- GMEB1 (glucocorticoid modulatory element binding protein 1)
- HIRIP3 (HIRA interacting protein 3)
- HP1BP3 (heterochromatin protein 1 binding protein 3)
- HSF2 (heat shock transcription factor 2)
- MED26 (mediator complex subunit 26)
- PEX14 (peroxisomal biogenesis factor 14)
- RBBP5 (RB binding protein 5, histone lysine methyltransferase complex subunit)
- RELB (RELB proto-oncogene, NF-kB subunit)
- RNF168 (ring finger protein 168)
- TAF5L (TATA-box binding protein associated factor 5 like)
- TFEC (transcription factor EC)
- TRIM16 (tripartite motif containing 16)
- TRIM16L (tripartite motif containing 16 like (pseudogene))
- UBP1 (upstream binding protein 1)
- USP21 (ubiquitin specific peptidase 21)
- YBX3 (Y-box binding protein 3)
- ZNF124 (zinc finger protein 124)
- ZNF136 (zinc finger protein 136)
- ZNF670 (zinc finger protein 670)

Gene list: PMC9246917-NIHMS1797224-supplement-Supplementary Tables.pdf-23-MBD1 MBD1
Study: PMC9246917
